Organism: Rattus norvegicus
Source: Alliance of Genome Resources disease annotations
Evidence codes: IEA electronic annotation

Associated genes (1):
- Wnk3 (WNK lysine deficient protein kinase 3): implicated via orthology, IEA based on WNK3 (Hsa)

Disease: Prieto syndrome
A syndromic X-linked intellectual disability characterized by intellectual disability, facial dysmorphism, patella luxation, clinodactyly, subcortical cerebral atrophy, and abnormal growth of the teeth that has material basis in hemizygous mutation in the WNK3 gene on chromosome Xp11.
Identifier: DOID:0060805
Synonyms: MRXS2; Prieto-Badia-Mulas syndrome; Prieto X-linked mental retardation syndrome; PRS; WNK3-RELATED CONDITION; X-linked dysmorphic syndrome with mental retardation
Parent terms: is a syndromic X-linked intellectual disability; is a X-linked recessive disease; is a syndrome; is a Craniofacial Abnormalities
